Organism: Homo sapiens
Source: TISSUES (Jensen lab), knowledge channel; confidence from 1 to 5
Aspect: BrendaTissueOBO

Genes annotated directly: confidence 4, UniProtKB-RC (4):
CRNKL1, CSF1, LIG1, TCFL5

Term: T-lymphoblast
Identifier: BTO:0001826
Parent terms: is a lymphoblast
